# HOXB13 (homeobox B13) (part 3 of 3)

Organism: Homo sapiens
Source: TFLink, small- and large-scale evidence

Targets, continued:
SFXN3, ANKRD46, RAPGEF4, KRTAP20-2, ETV6, SLC25A11, DTX4, MRPL17, DGKD, ZC3H7A, ADAT2, SORBS3, PEMT, BRMS1, KMT2A, SEMA4A, MARCHF2, TBC1D23, SNAP29, TMEM232, DIS3, CABYR, AP3S1, HELLS, PARP10,
GGACT, UBTD1, AP3B1, ARHGAP19, PRR7, UFD1, EGF, CACNA1A, CAPN14, PLIN1, TRIM23, SEL1L, ANXA4, TMIGD1, TRUB1, HELB, ANAPC11, DDX24, ARL5A, ATAD3B, CCDC17, ZNF385B, PDCD2L, RASGEF1B, MOSPD1,
TRIM3, MED23, TSSK6, RNF24, NAP1L2, TP53INP2, CCDC102B, OTUD4, MRGPRX1, POLDIP2, MARCHF8, IFT20, CIDEB, CTSS, TSNAXIP1, RPL34, TMEM254, SPAST, CAP1, MPLKIP, CUL2, MYC, H2AX, NOCT, ATG12,
PIGS, GTF2A2, ERRFI1, GLOD5, BCAR3, DPH6, TGIF2, RABL3, LMNTD2, ATAD2, SLC25A25, IRS4, JADE1, CUL3, RPLP2, SLC9A9, SRRM4, ZC4H2, HES6, CFAP65, YBEY, KMT2E, ITGB8, MAP3K14, ELP3,
VAPB, PTPN21, HS3ST1, EED, TMX3, FAM120C, ANKS1A, TRIM35, RIOX2, CARD14, ARL2, ANKFY1, JPH1, BRWD3, COL4A6, TMEM260, WWC1, H6PD, ACTN4, FOXN3, LOC441493, C6orf62, TXNDC16, TBC1D2, RAD1,
GPRC5D, SLC7A5, JADE3, TTC21B, SLC25A28, ZNF45, MYNN, MTBP, PIK3CB, ZFYVE26, ZNF503, COL4A2, SESN3, CFAP36, SLC35B1, USP49, CYP1B1, PSMD12, CEP89, RBM7, NARS2, MTREX, SLC25A53, EXOSC10, MRE11,
RPL5, GPC4, CRYZ, RNF225, MXRA7, GLA, IFT172, RETREG3, LGALS3BP, BET1, ZDHHC24, SPRY3, ERMP1, CREG2, EPC1, DGCR6L, DOLPP1, STK35, SMAD5, SKAP2, ATG4C, YWHAG, KDM1B, FRYL, SS18L1,
HTR3A, INTS6L, NRSN1, KRT36, HDGFL2, MYH8, RNF25, DHX35, CWC27, MAB21L3, NCAPD2, MS4A4A, TFAP4, FAM50A, PLEKHM3, GSTK1, CPOX, SLU7, TRIML2, CALCOCO2, CDKL1, PJVK, BTBD18, MAGI3, SPARCL1,
COX6C, VWA3A, DOC2A, HELZ, FTL, TAOK1, ADAMTSL5, GALNT10, LRP1, TMEM134, ERG28, CALHM4, TCTN3, ZNF266, RAB2A, CHEK2, CAMK2D, CHORDC1, FAABTP, ZNF791, ADSS2, CCNA2, AJUBA, NFIX, PLOD2,
VPS33B, HSH2D, RP2, HSPA14, MN1, ZXDB, EHBP1, OXSR1, ANKIB1, ABHD18, MRPL41, XAB2, ZNF544, GLRX5, APLP1, CDC42EP3, PACRG, PANK3, TRIOBP, NEUROD4, SCARB2, RGS17, PRKAR1A, EIF2AK1, SLC35F4,
CD70, CUZD1, DNAH14, MYRFL, H2BC12, MDGA1, PSMG3, DCK, PPP4R1, ADARB1, CREB3L4, VNN2, ANKRD17, FYRD1, EBF1, TEKT3, FSD1L, MANBA, RGL1, CSTPP1, KLRC3, KIAA0753, PISD, GASK1B, ANKRD42,
DERL1, DDAH2, CENPE, NPR1, TRIM9, DAAM1, C22orf39, URI1, ZNF800, CTNNA1, DHX33, PCNA, FEM1C, MAGI2, PHAX, FSAF1, NDUFC2, ADAR, KLHL3, SLC20A2, MYOF, CHKB, ATG16L1, ZNF44, SHOC2,
RND3, ILRUN, HSPA4L, SLC25A4, PLOD3, PKHD1, PARP11, TRIM13, SLC33A1, NKRF, LRRK2, RPS14, SH3KBP1, ZNF527, ATP6AP1, PAK1, CS, ARRDC3, ZNF689, PHF20L1, SEC61A2, EPHB1, RBM10, PYGO1, ARID5A,
TSHR, SCPEP1, CYB5R5, CHMP1B, FBXO34, RABGEF1, BHLHE41, UPF3A, ARSJ, WDR62, MMP28, CREB1, RPL17-C18orf32, RGS6, INTS1, RAB5A, ACTR3, SLC22A5, PRRC1, EIF3D, CTSL, HS3ST5, IRX2, UTS2B, CTNNA3,
ZFYVE21, SLC17A2, NBDY, GALNT3, SLC6A4, IRS1, HMGB2, CD163L1, PDLIM3, FAM114A1, TRPC4AP, ZNF433, PRMT5, PSMG2, NFX1, AFDN, ZMAT2, TRAPPC8, FAM161A, KCNG1, MAPK9, ZNF705A, TMEM40, DNAAF10, SLC22A16,
TXNRD2, FUCA2, MTHFD2, CEP20, AGTR1, IRAK1BP1, GPAA1, UBE2Q2, FBXO8, HPSE2, INSL6, PAPSS1, DRG1, ZC2HC1C, ZNF653, MPV17L2, DNAJB5, DGKA, TREX1, SPRYD4, ACOT9, RFLNA, KRABD4, MAP3K7CL, ERC2,
AKR1E2, SOCS5, KRABD3, ALMS1, HOXB8, SPATA18, RPUSD2, POLR3GL, ZC3H4, C9orf78, S100A11, SLC16A7, TRIM59, TENT4B, EPDR1, SDHC, TMEM229B, ST13, SCAND3, SENP1, RTP5, SAMM50, PLEKHB1, SULT4A1, BSPRY,
NDUFS4, TMEM143, FSHB, ABHD17A, GOLT1A, ZC3H11A, TRGV1, XRRA1, OARD1, PRELID3A, CLPTM1, ADGRE2, ADGRG1, DPF3, H2AC25, GADD45GIP1, C10orf67, PHOSPHO1, NUCB2, SGF29, SNX8, UBE2O, SP4, LMO1, COL27A1,
TBCE, ATP6V0A1, DONSON, PRKAB2, ZNF34, TAF5, HOXC12, SUMF2, ORC4, ZFYVE19, LOXL2, CNTN2, GALNT7, SCLY, FAM78A, EPS15L1, LSM14B, SMARCA4, ZNF391, PRRC2C, ZNF207, BEX4, VSTM5, ARHGAP25, ANKH,
MCRIP2, CELF4, ZNF282, SLC25A16, INO80B, PLA2G6, DBR1, RSAD2, SLC30A7, GCSH, TIGD3, ZNF211, HYPK, ZNF529, A1CF, BCAP29, KRT2, ALDH16A1, BIRC6, KLK3, PDE8A, TOB2, ENO4, CBX8, SKIC3,
DCAF1, ZNF426, EML2, ADH5, SNIP1, RAD23A, GSX2, TMEM17, CRCP, ZMPSTE24, KTI12, RHCE, GPR143, C2CD3, TESC, PROZ, RSRC1, AMACR, PRR14, CIMIP6, EMG1, ESS2, G3BP1, MT-ND6, APBB2,
NOP58, GULP1, UCHL5, OR10G3, ALDH1B1, PEAK1, SFI1, MTM1, ESRRA, USP45, UBR2, GPR108, TMEM139, RSBN1, HSPB6, ZC3H6, POU2F3, FUBP3, ZNF394, SH3BP4, PRMT2, RAD9B, SRPRB, RGS22, UBE2V1,
C7, SOCS7, RESF1, SLAIN2, HYCC2, RGS4, ORMDL3, CHCHD4, PTER, HECTD1, SPINDOC, ATF7-NPFF, TREX2, VPS35L, HADHB, FBXO44, AOC3, GCDH, ZNF552, ANKRD34A, ZNF22, C1D, GPR137, LNX1, TEX2,
GRIN3A, RNLS, PDAP1, HSPA5, MID1, HM13, NCAPG2, SCYL2, MAPKAP1, SCMH1, ABHD10, SPIRE1, ALDH1L1, UBE2R2, OGDH, PRR5, OXR1, MEN1, GPR27, KDM5D, CDKN2C, BRD7, ADAP1, UQCC3, TMEM238,
RALGPS1, RFC3, FMNL3, SIX1, ACSM3, NAP1L3, CCDC159, N4BP2L2, SNX5, ODF2, GABRB3, DOP1B, BUD23, TOP6BL, TMEM60, MEP1A, SCFD1, UTP23, URGCP, HSD17B10, APPL1, F11, STUM, COG3, ATG4A,
ZNF821, ING5, UBE3B, SHH, MYH10, GET3, SLC3A1, FTCDNL1, TMEM186, BTK, MBD2, KLRD1, DCTN3, MCTS1, ANKRD11, MYORG, NUBPL, FAM184A, VAV3, LMNTD1, SLC38A12, ZBTB9, SLCO1B7, SLC12A9, HHAT,
RPS6KA5, CYP2E1, PPP1R11, ARHGAP28, MTMR9, CHAC1, GGPS1, USP24, PSORS1C1, RNF31, RPS15A, SLC38A6, RANBP3, PGRMC2, NUDT12, TNFSF10, PIGA, MAT2B, IRF7, MARCHF11, LAMB1, TFB2M, RPL26L1, PPIA, CPD,
ERCC5, TGS1, CRNKL1, SZT2, TCF19, C11orf97, RAB5IF, KRT80, LYPD6, USP44, SLITRK3, NIPAL3, LARP7, TBC1D22A, TEX36, KAT5, SLITRK6, FIP1L1, LFNG, CD2AP, PTK2, PPP1R3E, INO80D, GCA, DAZAP1,
QDPR, PRSS16, AFF1, LIPT1, RNF167, FAM117A, MYO1C, CHMP2A, PUDP, PLAGL2, CORO2A, ADGRL2, ABCC5, ZNF608, RAB24, BMAL1, ZSWIM8, OGN, TNRC6A, HIKESHI, DYNLL2, GIMAP5, MAT2A, SLC66A3, CPLX2,
BROX, PITPNM3, SQLE, SLC36A4, GABPB2, UNC45A, CHD8, DNAJC1, MICU3, NABP1, RPH3AL, RTN2, CTPS1, LRFN3, ZNF611, MYBBP1A, TRPS1, SLC4A1, BEST1, CSRP2, PCP4, C17orf75, CCDC14, CDK17, ZNF572,
CLDN23, DIAPH1, TSC22D1, RMC1, MGLL, IFIT2, NCBP2L, KRTAP4-3, HOXA11, CHST10, MESD, H2AC6, A2ML1, WDR6, RAD23B, SLC25A51, VPS18, KCNK4, ZNF699, HSPA13, HTR3E, NFIB, WLS, SPIN4, CETN2,
PRMT1, GPR137B, YPEL2, IKBIP, CCDC136, NOP53, SLC35B4, WRNIP1, EDC3, SLC2A11, AFG3L2, NIPA2, RAD52, DPP8, PDZD11, HIC2, TMEM67, H1-10, IWS1, CPAP, CENPQ, SNX4, OR51F2, GNB2, KIF16B,
ZNF891, PTGER4, POP7, PGD, PNPT1, ERAP2, IL1RAPL1, KGD4, RICTOR, UPP2, CA12, DACT1, GLB1, KPTN, SS18, ARL16, PKD2, RBM3, ARHGAP32, PHF14, ATG2A, SERF2, BTNL9, PANK1, MPRIP,
NAPA, SKIC8, TTLL6, CLN3, DDR1, CNOT10, YTHDF2, CDK4, C3, AGPS, GBX2, MAP3K8, SMCR8, BNIP3L, EXOC8, SHISA5, THBS1, GRAMD1B, ACTR2, STAT3, PITPNM1, GRB14, MAGOHB, TMEM11, MYCBP,
HEXB, MTPN, BSDC1, VMA12, CYTH1, TMEM74, PPWD1, MFSD12, EIF4EBP3, PNKD, CHKA, CEP350, ACKR2, RPL38, CEP290, ATAD2B, SPATA4, TMPRSS4, TTL, CEP41, GIMAP2, RPL8, LTB4R2, CNKSR1, TMEM79,
ENC1, FAM168A, CD55, RPS28, UBE2W, STX16, VIPR1, LMBR1, CPSF6, DNAH8, FAHD1, POLDIP3, MKLN1, APBB3, C11orf71, CAND1, TMPRSS3, IL6, NANS, MAOA, TMEM50A, MT-ATP6, DZIP3, PCMTD1, MMAB,
KDM1A, SRRM5, CREBRF, RUBCN, MEF2A, CCDC152, PEX3, RINT1, ENDOV, TDRD1, PLAA, TRIB1, NEDD8-MDP1, DPYSL2, RHBDD1, SRSF6, FBXO24, POU5F1, DCAF6, LATS1, SAMSN1, PPARG, TEX9, ING1, FRK,
ZNF236, CFAP161, RANGRF, ZNF799, GPX8, DCAF7, APOO, PCED1B, MSX2, HNRNPR, RTN1, PKHD1L1, PARPBP, MEMO1, LBR, KREMEN1, NUP58, CALML4, RAC1, RGS5, SNX13, BICDL1, ENTPD5, FAT2, SPMIP11,
EMSY, FHIT, DYNLT2B, HEXIM2, LCOR, CGN, HNRNPH2, KLHDC8B, ZBED11, DCUN1D3, OGFOD3, CEP43, SEMA6B, BLVRB, IER5, CYP4F11, DLG5, CERT1, MCM9, ARL14EP, GATAD2A, ARHGAP15, TRMT112, CCNB1, FUZ,
LAPTM4A, CHCHD3, UNC13B, LZTR1, DTYMK, AGXT, COPS4, TRIM27, AFMID, MTRR, DDI2, H2BC21, NOLC1, ZFPL1, LARP4, NPAS3, RRP1B, PLCH1, PACC1, FAM111B, CDC26, MTA3, MTMR10, HOXC13, DFFA,
MACC1, PPP2R5D, MAD2L1BP, CFAP184, ATP10D, HEPACAM2, LMCD1, ARMC8, SHB, ELOA3DP, EEF1E1, REEP1, STRADA, MRS2, COPS3, ZNF585B, FGFR1OP2, ZNF226, TMEM100, CD81, ZWILCH, APLNR, CWF19L1, SMIM20, LRRN3,
KPNB1, OR2H1, ARHGAP44, TBCCD1, CCDC110, CLASP1, PTP4A2, PLEKHA7, RNF13, ENKUR, CHURC1, EPG5, PIK3AP1, SLC24A4, POLRMT, AKAP8L, SDK2, ZNF335, NOL11, TMT1A, SMAGP, ANKRD24, ZNF43, SIKE1, LGALS12,
TRBV7-1, POLR1F, ZNF691, ABI1, MISFA, GCHFR, SNUPN, RPL21, PGLYRP2, RAB11FIP3, NDUFA12, PXMP2, ZNF334, RAB7A, SEC62, PPFIA1, ABHD8, SLC35E1, BIVM, ZFC3H1, TOP2A, CMC2, ZCWPW2, SENP2, USP4,
ID1, HNRNPD, COXFA4, PBX2, STAM2, HTT, THBS2, HNRNPAB, PPP2R5E, HMBOX1, CDK1, POU6F1, RCHY1, C4orf51, PON2, TCOF1, PLXNC1, HS3ST3B1, AMPD3, SLC30A4, MIER2, NMNAT1, NAP1L6P, LNPK, CCNO,
OR51F1, CFAP300, SGTB, IDH1, VTN, MYL6, BCLAF1, LIPT2, MRPL36, STK3, ADH1B, DRAM1, RPS11, SNAI2, CNBD2, USF1, NMT1, TIGD5, LSM14A, STOML1, RUFY2, DMAC2, ELOVL2, CHTOP, CGGBP1,
KDM2A, ATG3, DBT, BTBD8, SYT4, PELI3, C5orf15, PDE1C, MRPS18B, TRABD2A, IDH3A, DNAJB1, TFAP2C, RAB32, EIF2AK4, ZNF526, HARBI1, KCNAB1, LPAR6, CCT5, GTPBP3, OR5D13, PIK3R4, KIF1B, TRIM36,
PKP1, UQCR11, RSRP1, VTA1, HDAC11, FBXO21, ETS1, MPHOSPH9, SPRING, SIPA1, HARS2, TTC23, PIR, MAPT, RPL19, SETD6, LRRC9, THAP8, RBM27, FZD1, PAN2, LTBP3, KLF3, C8G, RBFOX3,
ADH7, DGCR8, COPB1, BFAR, ERBB3, SKP2, RTL8C, ABHD4, AGR2, EGFR, TBXAS1, ZNF438, MMRN1, NDUFS6, DNAJC11, TIMM10, CENPB, ADRA1D, PRPF3, ANKHD1-EIF4EBP3, LIMS1, TAPBP, CEP131, MALRD1, MFN2,
REPS1, NRAP, TRAPPC13, MTRNR2L7, TOR1AIP2, CPXCR1, SUGP1, FAAH2, PER1, ATP8A1, OR4K5, WIF1, NHEJ1, FBXW2, CCNL1, LDHC, SRBD1, KLHL12, C8orf33, RPS19BP1, ARID4A, MSANTD3, ZMYM1, THRB, UPP1,
TRIM62, CA8, KIF21B, SPHK2, NMI, IARS2, PPRC1, TMEM97, FERRY3, TIGD6, APBB1, KRTCAP3, NUDT21, SLC17A1, SH2D4A, CEP152, ARHGEF26, DNAJC30, EIF4H, ZCCHC7, TMEM9, FAM47E, IMP4, MAML3, CA5B,
FLT1, ZNF585A, PBX1, NHLH2, HNMT, TTC17, FAM240B, POU6F2, LGI1, PSD4, BOK, MAGED2, TPRG1, ARHGAP11A, NEGR1, ZNF782, TAF8, VPS25, ZNF467, PAPLN, NUP50, TCF3, MAF1, ENTREP1, OTUB1,
NSMAF, SLC25A37, ADA2, POT1, SPRED1, BLTP2, NEO1, DHX15, EID2B, CTNND2, CEMIP2, KBTBD3, NDRG1, BRIX1, ATG7, CASP14, KLC4, RBM18, ABCA10, TMPO, SART1, SULT1E1, DMXL1, PTPN12, MSL1,
KRTAP3-3, LETMD1, MLH1, NEU1, RUVBL2, SYDE2, KCTD1, TRAPPC6A, MBLAC2, MPPE1, DNM1L, PSMB5, COX19, NRDC, TANGO2, FCF1, XPNPEP1, ASCC2, ENDOG, HTR1F, PCOLCE2, AIFM1, ELAC2, C8orf82, SLC20A1,
IP6K1, NMNAT3, SAP30L, RAPGEF2, ZNF185, ANXA7, TCL1A, RUFY3, IPO11, MIB2, NBEA, RBM4B, AACS, UBE2D3, PTHLH, CLK2, COPS7A, CSRNP3, PRPF19, RAB11B, PHF5A, RBBP7, MRPL51, PPA1, KPNA4,
ZNF408, GNPDA2, NARF, FANCI, KIF13B, RPE65, TMCO1, C2orf15, COMMD4, PON1, NOL6, TBX2, WEE1, SKIC2, U2AF2, ELOF1, CFAP97, RAD18, PRELID1, ELK3, MRTFA, PITPNB, RAD54B, PCNP, NOD1,
OR8S1, C17orf100, RECQL4, FBXO42, CNDP2, PAIP1, UHRF2, NDUFS7, FMN2, CHMP7, METTL14, CYB5B, ZNF638, CDRT4, DYRK4, DERA, ZNF233, RAB35, FYTTD1, MCMDC2, UCK2, DDIAS, ATP11A, OR4A15, TARS1,
LTV1, TTC36, RXRB, CIRBP, FAM229B, INO80B-WBP1, DCTN4, PRPSAP1, ATG14, MASP1, USP14, SEL1L3, MUC20, C1orf105, FZD6, PLEKHA5, ALYREF, TMA16, ZNHIT6, HELQ, TSC22D2, PCID2, PKD1L3, OTUD1, E2F3,
SLC25A29, ZNF37A, SLIRP, KCNAB2, CCDC47, TRGV9, GDAP2, INTS3, PPEF1, TRMT10A, PTPRH, CSNK1A1, DHRSX, RCOR3, PCSK2, CPNE3, ZNF93, PCTP, BAG4, CXCL13, TMTC3, PTPRR, RBM4, PKIB, NRG4,
CEMIP, NMRAL1, DDX60L, MKRN3, ERGIC2, VPS50, MLEC, ATP6AP2, CLU, SLIT3, MACROH2A1, PLS3, GABRP, PDZD2, ZNF846, LUC7L2, ZNF443, RNF128, PRCD, HERC6, TG, CFAP299, PGM2L1, CCDC30, MYRIP,
MNT, FAM149B1, SMNDC1, RIMS2, RSKR, EIF5A2, DENND5A, PAIP2, GPR150, RFX1, KCNC3, STAU2, ATRX, PKIA, TMEM68, SMIM10L2B, ARID3A, PLEKHO1, MAX, HMGA1, NUF2, DYSF, MLF2, SUN2, PLA2G4A,
CENPT, ETV5, CCDC61, AMBRA1, SPPL2A, RDX, KIAA0232, CHCHD7, ING3, SREBF1, ABHD17B, SAP18, GTF2B, ACTN3, PHACTR2, KDM5A, OR13A1, GPHRA, PPARA, HMG20A, NHSL1, PCYOX1L, FAM133B, CPA2, C5orf47,
KRTAP9-2, VPS11, GRAMD1C, NEDD4L, ITIH5, GMPR2, NDUFAB1, NUP98, IL20, MMAA, PSPH, ARHGEF2, LAPTM4B, TSPAN13, PDCD7, ZNG1E, OTOP3, GTPBP4, OSCP1, DYNLL1, TGFB2, GPR21, PRELID3B, TAF1B, PARVG,
TZMP1, SIX3, STXBP3, ZNF879, NUP107, FN3KRP, UTP14A, FEZF1, TPCN2, MRPL19, TRIM6, EID2, IFRD1, RDH10, HAO1, RNF111, JAZF1, NECAB3, PRDM11, MTTP, KCTD8, MARK3, SNX32, RPL4, NAA30,
ZFR, SLC27A2, THAP1, PCDHB10, MYO1E, UBAP2, AAMDC, BRINP2, ZNF91, TRAPPC11, HDAC9, IFITM1, TIMMDC1, RBBP5, AP3S2, FAM185A, TMBIM6, ARMC1, TMEM62, SRP68, FNBP4, LUM, RPAP1, ATP5MF-PTCD1, SMC1A,
CD226, PROCA1, CADPS2, ARL2-SNX15, SMAD3, BST1, GLO1, TMPRSS11D, ASB9, MAP4K3, CFAP57, PATL1, LYSMD3, AP1M1, RAB33B, TCEANC, DUSP11, ANKRD39, MT-ND1, NUP214, IGHV3-64, METAP1D, HPS5, NDUFB3, DNAJC4,
ATP8B4, ZNF512B, BLOC1S4, RRP12, GGCT, KIAA1586, ARF4, RAB27A, SLC5A9, ZNF550, DDN, INPP5K, MALSU1, PBRM1, NT5C, COX17, TLL2, MTRNR2L8, PTPN23, AKT1S1, BCAS2, IFNA5, MME, PROSER3, SPOCK3,
XRN2, NRBP1, FPGS, FMR1, EARS2, MORN1, C4orf54, ATP6V1F, TDRKH, SH3TC2, TCHP, MAP4K1, APOL3, NFKBID, NELFE, MBNL1, FAR1, EHBP1L1, CPVL, HDDC2, NARS1, SLTM, CAPNS2, NF1, TXLNB,
RHOH, LRRIQ1, KLHL9, ANP32E, DESI2, CKS1B, RP1, MYD88, PPP1R21, ZNF451, KRR1, JOSD1, ARID2, DLST, AHR, SAFB, IL32, GTF3C2, MTDH, ABCC9, SMARCA5, POLR2M, ZNF418, EIF4E3, LIFR,
C1GALT1C1L, EVC2, CAMKK2, ELAPOR2, MAML1, COIL, SRSF8, CDV3, C10orf53, LRRC27, TRMT1L, C3orf62, DHRS13, OAZ3, SEC23A, MRPL34, TRAJ38, LCP2, VPS41, PDE6A, PUS10, UFSP2, UNG, GLOD4, GLRX,
ZNF613, USP33, FAM110B, UBXN4, CLDN4, MTAP, AOX1, SLC13A4, LCE1B, VPS37B, IFT88, SLX4, NOL12, CEP112, LSG1, CENPO, MARCHF10, TRAPPC10, MRPS23, MTHFD2L, JHY, TRGJP, SRA1, DZIP1L, GBF1,
RRAGA, ZNF410, XTBD1, CLDN10, ESCO2, DIXDC1, NAA35, MIPOL1, SMG6, RAD50, TTC19, VGLL4, PEDS1, ARHGEF1, NSMCE2, ZNF616, PTBP1, PLB1, ARHGEF33, RNF220, SOX11, OLAH, RCC2, KIDINS220, TNRC6C,
SENP8, RPS6KA6, TENM3, TDP2, CASK, FFAR2, ZNF217, MNS1, SAFB2, BRD10, PHTF2, HNRNPH1, ZNF280D, RABGGTB, NAA16, DEPDC1B, HDAC5, CFDP1, KRCC1, RADX, SNRNP70, RALGAPA1, STK38L, BMP6, ADGB,
SNRPA, SPTSSB, NDFIP2, SPMIP4, PIGW, EEF1D, FLNB, MANF, ANKRD28, STXBP1, PLEKHA2, PCLO, ODAD1, SEC22C, NDUFS8, C5, CUL4B, ZFHX4, CRLS1, ENPP3, MGAT1, HACL2, EPS15, RPS6KA3, SLC6A14,
LANCL2, WAC, CPNE7, XBP1, IBSP, BRF1, CLHC1, TMEM50B, NPNT, ZNF773, DNAJC12, COX11, MNMIP1, DDX25, RHOA, AGAP3, INTS12, SPIDR, ZIM2, KLK8, PTCH1, FCHO2, MYH15, PSMB6, INTS13,
TOP2B, DOK1, ABHD13, CDS2, PHF8, GCLC, RPL6, EXOSC9, ST18, SMIM12, B3GNT5, TBC1D31, REXO5, ADGRD1, FEN1, DSCC1, AKR1C3, HCCS, LRRC69, TMX4, HAUS3, AKAP13, AP4B1, TBC1D9, FASTKD1,
ARHGAP21, USP40, C19orf48P, KRTAP9-6, PTGR1, EIF2A, SLC6A8, ZBTB11, SCIN, C6orf58, CMTR2, DKFZp434P228, DDX18, KLHL21, SUPV3L1, HLA-DMA, ABI2, CSMD1, ABHD2, DEFB108B, TMEM38B, NDEL1, TM9SF3, HTD2, RPS6,
MED28, SLC26A3, KCNMB2, FBXO2, ZNF707, PIGL, CDKN2AIP, ZNF597, UTP18, ZDHHC18, SAMD12, ZGPAT, IKZF3, KLC1, FCRL4, CPLANE2, RPRD2, RSF1, TAF4, WDR70, PAFAH2, MARS2, VASP, FERMT2, DKC1,
TXK, TMEM218, GORASP1, KCND2, ZFP36L1, H2AC7, MRPS25, FAM221A, PHB2, TNRC6B, DLX1, KIAA1217, OR51A2, UBE2L3, SKP1, DNAH12, SLC46A1, WDFY4, ERCC6L2, CCNJL, LAMP5, ZNF296, KNTC1, ST6GALNAC1, ZNF695,
FAM135B, ASB1, MYBPC1, INTS8, AP2S1, SMIM26, LIG1, MAP3K19, LOC400499, WDR82, GARRE1, TMEM126A, FAM3B, NXT2, TRPC7, ACADS, MRPS16, FURIN, METTL27, NUP210L, CIP2A, IGFBP3, TCERG1, ATP6V0E1, TUBE1,
CLDN12, SEMA3C, PRKD2, SUGCT, CNST, PPM1D, SUPT7L, NUDT16L1, MORF4L2, TRMT44, TRMT61A, AIRIM, FRMD3, FAM163B, GRK2, GSTA4, YWHAE, EIF2S1, FGF12, UBE2D2, DMGDH, SPMIP5, KCNJ2, ZGRF1, COX7B,
SCP2, NDUFB1, NABP2, ZNF169, SPESP1, FNIP2, H2BC18, ACTMAP, TMEM35B, RBP2, PNRC2, FAM9B, CHSY1, ZNF431, ZNF555, CIITA, NEK11, GSPT2, ANKS3, NEDD4, PPP1R14B, HEATR4, CCDC106, ZFP69B, SLC5A12,
CNPY3, CFAP52, BNIP2, BMPR1B, ANKRD54, RAB12, RPS12, NDFIP1, BAG6, SNX14, BDP1, DCBLD2, ARHGAP6, ILF3, MED20, STIP1, GPCPD1, CDC123, LZIC, ARMC5, PLA2G7, HGSNAT, CTR9, ATP5MC1, DHFR2,
SERTAD3, SPART, INO80C, APLF, LURAP1L, BAZ1B, CASC3, WDR81, VPS33A, ABCD1, CLEC2A, SKA1, STAU1, DNAJC5, ZNF513, P3H1, CALCOCO1, SEPTIN2, PPOX, ZBTB7C, CYSRT1, ZNF772, FNTA, LLGL2, SYBU,
FGF13, NIPBL, PPP1R37, EPB41L4B, GRAMD2B, PYURF, MSH5, EIF2B5, MTRFR, TRNAU1AP, TMEM161B, NSL1, USP47, ZBTB18, PPP1R35, PPP1R1B, TMEM267, LAS1L, ZNF346, BTD, N4BP1, BSG, CBR4, ANKRD30BL, EMD,
CAPS2, TCF12, YIPF5, B3GALNT2, CLUH, RNPC3, MATCAP2, MCU, CCNH, BICRAL, BCL7C, BAD, ECD, ARID1B, MOB3C, SND1, COMMD10, HIBCH, KLHDC4, CCNYL1, SMC5, ZC3H7B, ZBTB38, ISCA1, DOCK10,
HNRNPC, MMP10, MTHFS, CC2D2A, SCNM1, TPGS1, PRCP, PRSS23, UFC1, CYB5D2, TLE3, SRRM1, APEX2, DIPK1A, KCNC2, HIVEP1, KHDRBS3, SWAP70, EXPH5, TMEM187, NR4A2, RPL11, FBXW7, TMOD3, WWOX,
FBXO25, CFL1, SMAD6, SPINT2, STXBP5L, SUCLG1, CLCF1, SRI, GABPA, MCCC1, C1GALT1C1, MZT1, TRIM14, CCDC57, SLC25A32, ATL2, EXOC1, CDKL4, TMEM94, SCOC, COQ4, EIF3M, ACKR3, PM20D2, ZNF430,
ALDH8A1, LIPG, NRP1, METTL16, CRYBG1, ZNF671, TAF12, MYL6B, IL1R1, NCOA2, KLB, GAPDH, POLR3F, ASCL4, SPAG17, NPTX1, FBXO9, PGS1, ATP6V0A4, MRPS26, JUN, SSBP3, EXOSC6, ROCK2, BTF3L4,
CHMP4B, DARS1, HENMT1, SAMD14, IKBKG, GPC6, LRWD1, S100A8, RXYLT1, GTPBP1, TAX1BP3, EIF5B, C9orf85, TSGA10IP, DDX23, SIM2, TRMT11, CEP44, ARHGAP27, UCHL1, MAVS, MRRF, CHRNA2, CEP162, NAGK,
ZNF566, ANKRD16, NDC80, NAXD, ATP6V1C2, COL4A5, ASXL2, NUP42, EAF2, VTI1A, BRD2, SLC10A3, FAAP24, ZBTB14, ABHD12B, CASTOR3P, GLUD1, NUP188, ARAP1, LAMP1, SPATS2, MFSD2A, KNL1, NAT10, OBI1,
PIGY, RCAN3, ELF3, ZNF684, GPR37, NDUFV1, SRSF1, C1QTNF1, PRPF4, ZNF417, NAGPA, DDIT3, BANP, ABCB8, PMVK, MCC, PKMYT1, CCDC86, TPP1, TBX19, HADHA, ECT2, CTXN3, RNF114, SHOC1,
TMC1, ETFB, JMJD1C, ARX, AGBL5, WDR74, DCTN5, FBXO27, SLC2A13, BLTP1, NOS1, HPRT1, PCDHGA8, AKR1D1, ATP1B1, PTRH2, BLOC1S6, PNLIPRP3, HAUS8, PSMG1, WDR73, SLC1A2, WSB2, LDLRAD3, DCUN1D5,
LMAN2, ZNF547, ANKRD18A, QNG1, TRAJ9, WDPCP, PPFIBP2, YBX2, CHMP4A, H2BC11, NR1D2, H2BC14, RNF145, LAMB3, RANBP2, F3, ESRP1, RFX2, DRC12, ZMYM6, TECPR1, LIAS, ZNF329, POLR3E, MROH8,
PRTG, EIF4A1, TBC1D10A, TMTC4, TAF6, VPS37D, FAM228B, PCLAF, NOA1, ZNF202, KIAA1143, SFT2D1, MAU2, MPC2, CPE, OCC1, MED30, VPS16, ABCD4, SPATA46, SEC22A, NUSAP1, TAPBPL, SPRY4, ZBTB22,
SLC8B1, XRCC3, ZBTB7B, NPHP4, SRP54, ZFAND3, NPFFR2, AGA, RPA3, RNF34, CWC25, AMN1, YIPF6, ZSCAN31, EIF5, CCPG1, SLC35A4, CDC50A, LRRC37B, NEIL1, TRIM32, SSR4, ANAPC15, RAPGEF6, PTPN18,
SLC16A14, ZFAND4, PRAC1, QTRT2, SYF2, HS6ST1, PXK, PADI2, HMGCR, PTCD1, SPR, DRC7, HINT1, CAAP1, SGIP1, SYT8, CRISP3, IFT27, TM4SF4, MROH1, SARDH, RPL14, PLCB3, PHYHD1, PLCB1,
ELF5, USP27X, OGDHL, ZNF587, FAM219B, PTPRQ, UNKL, HPGD, FUT4, SLC4A10, DHCR7, SMG5, TBR1, SVIL, AK1, KYNU, TBX3, NOC3L, EIF3B, HASPIN, SMIM30, PLAG1, PLD1, EMC6, UBA6,
HDAC1, MPHOSPH10, TIAM2, RPGRIP1L, DAPK2, LRRTM3, PCNX1, TPD52L2, OR4C46, FLOT2, PLAAT5, WBP1L, DICER1, PSPC1, MARK2, PSCA, UGGT1, TNFRSF21, ERCC3, USH1C, SWT1, BATF2, CFAP144, OSBPL3, DNAJC25-GNG10,
MGME1, KDM7A, TMEM167B, EXD2, ARNT, CCT7, SLC8A1, CDC42BPG, TCP1, SCFD2, PDGFA, ZNF709, SPACA9, RNF7, DNAJC10, TATDN1, RASA2, EPM2A, TFAP2A, DHODH, CNTNAP2, MTX3, CPEB3, TP53, NEMP1,
ZNF195, RBPMS, ENPP4, ICE2, LRP3, ADRA2A, SEPTIN7, FAM168B, LRIG3, SAMD5, GEMIN2, MVP, FSBP, KDF1, KLHDC10, SLC1A5, LTA4H, ACAT1, PYROXD2, COX5A, GXYLT2, B4GALT4, MLST8, VPS28, CHRNA5,
PMM2, KLHL25, GCC2, PAF1, ZFP91-CNTF, TP53BP2, GLIS3, KDM5C, RASGRF1, ATOSB, NR2F1, CROCC, TMED3, APTX, ARMC2, MED13L, TRIM38, DYNC2I2, INTS14, FAS, ST8SIA1, CACNA2D1, EYA3, KRT10, BAK1,
CLP1, SOX12, ZFP62, EMX1, SLC4A8, CCDC148, GPR63, ZZEF1, MYL11, KRTAP19-6, SOSTDC1, ELL, CDK5RAP2, TSG101, PPP3CB, PTPN9, HMGCL, PTPN2, CRADD, ZNF888, UQCC4, HOXA7, BFSP1, TXNL1, CHMP4C,
ELAPOR1, ZC3H3, PMAIP1, DDB1, ANG, TMEM105, EMC7, DTNA, BRMS1L, TMEM120B, MRPS35, LINS1, RPL7A, PLXDC1, LONP1, SH2D5, TMEM86A, MRPS30, RFESD, CXADR, MRPL22, AR, WDR76, NIP7, SEC11C,
ETFRF1, BRI3, LRP6, PIGT, ABCE1, MT-ND4L, LASP1, METTL26, UST, PRKRA, MEGF9, METRNL, ALDH3A2, RELN, CSNK1E, TSPAN9, YARS1, TMEM229A, MFGE8, PIF1, XRCC5, CEP57, DLD, LONRF1, OSGIN1,
ZNF654, G2E3, SCNN1A, SERPINB5, DENND2A, LUZP1, NET1, ESD, ATPSCKMT, TACC1, THOC7, LAMB4, SPATA1, KLRK1, DNAJC9, ZNF350, HNRNPH3, SLC25A13, FHIP2A, SPEN, TAF2, FXYD3, PDPN, NUP88, SLFN5,
PLEKHS1, KATNAL1, UGT2B15, FRS3, SLC31A2, ATP13A4, PHLDB1, IGFBP5, AKAP5, SLC25A3, ZNF641, E2F7, SARM1, RPS15, PTRH1, CRTAM, GLIPR1, RBM12B, NRCAM, IFT22, MNAT1, GPRASP3, CERS4, SLC41A2, SRSF9,
PDCD6IP, JTB, TXNIP, NFKBIA, SNRPD3, GJB2, COA7, GPHN, TLCD1, DUT, SEC61G, HOXB13, XPO1, RPS27L, FKBPL, UBA5, SMARCA2, TRABD2B, CCDC198, PTPN14, C19orf38, DMC1, CDH18, ZNF746, M6PR,
FOLH1, POLA1, C2orf92, KIF20A, AP2A1, LOC102723971, HOXA4, ATXN7L3B, SHLD3, VPS4A, SP5, TAX1BP1, CBR3, ZNF347, FOSL2, RANBP10, SINHCAF, ZNF837, GIT2, CNKSR3, SDHAF4, E4F1, TBC1D9B, ARL4D, ZBTB3,
YWHAQ, DDX52, STK11IP, RAB11A, RASGRP3, HGD, RXFP4, ANKRD62, ANKRD18B, TAF11, UGT1A1, AARS2, C20orf144, TAF6L, PCDHGA5, METAP2, TWF1, DRC9, ZNF304, HMGA2, KCNMB4, EFNB2, RILPL2, PSMA1, CCN3,
OSBPL1A, FIGNL1, HSPBAP1, METTL4, MAGEE1, FKBP8, BBX, EVI5L, SCRIB, RAPH1, TBC1D16, CDH22, ACAD9, ZNF273, RNGTT, MRPL52, UACA, DRD3, NKX3-1, KCNK1, KCNJ5-AS1, HMBS, NMRK1, RAB23, DUSP7,
TBC1D10B, SORL1, CSAD, TMEM123, SNX31, NUP54, KLK2, NPLOC4, ATP5MF, GREB1, MSANTD2, TGM4, CCSER2, RAI14, ESRP2, BZW1, JPT2, YES1, FIS1, SNX24, FBXO15, UMPS, TSC22D3, DRC8, GOLPH3L,
KIF5C, ZNRD2, FITM2, SLC71A3P, NADK, NUP205, PSENEN, SLC48A1, TSPAN31, CACFD1, FH, SHMT1, ZNF286A, OSBPL10, PNCK, AGXT2, DSCAM, PIK3C3, CCDC73, RIMBP2, HAVCR1, CASD1, ACSS3, PSMD13, UBE4B,
KAT8, AIG1, TLCD5, NES, TMEM70, NKTR, NDUFAF5, MED19, UBE2G1, CADPS, RIPK1, ZNF419, MANSC1, OR13C5, TICRR, LSM4, SON, PPP1R42, TP53I3, SLC1A1, ZNF141, FTO, NDUFA2, TTC29, TTC16,
ARL4A, TRPM4, DEPDC5, TP53I13, PRMT3, CYB561D2, ECSIT, EFCAB14, DLAT, ZNF561, ZNF92, FOXO1, DNAJC14, NEK8, EXOSC7, BRD8, CZIB, CARNS1, SREK1IP1, FA2H, SNAPC5, ZBTB26, NAA80, HP1BP3, U2AF1L4,
RYK, HGS, SYTL5, SH3BGR, PEX39, LSM5, LSM11, VEZT, PHF23, RHOD, SIRAL1, ENOX2, CAT, RPA1, STRIP1, STRN3, ARPP21, SRSF4, ID4, EXOSC2, PPFIA2, ESM1, IKZF2, ZFP30, FST,
MED13, TMEM125, CPN2, HABP2, CCDC175, ECHDC1, ALDH1A1, ADAM12, PWP1, TTC12, BEST3, SLC35F1, UBP1, SLC67A2, PPARGC1B, SPINK8, UPF2, C15orf40, MCPH1, LCMT1, MT-CO3, CBLN2, APH1A, MARCHF1, UPF3B,
PDE1A, CNOT12, SPATA24, SALL4, RNPEPL1, PRMT9, SDE2, ATP8B1, MYH9, LTF, POFUT2, ALG10, CCNL2, RALBP1, PCMT1, EIF3A, PIK3C2A, TACR1, RPUSD3, AREL1, FNTB, DEK, COPG1, CDC16, HBEGF,
MEGF8, TAF9B, MFAP3L, KIFAP3, ZFP37, KCMF1, CUBN, ASIC2, SLC39A1, POP1, EXOC2, XPO5, AIF1L, CD5L, ING4, SUB1, PSTPIP2, ORC1, DYNC1I2, CEP68, IRAK2, KLK4, PRKAR1B, TRIP11, NSDHL,
ASF1B, TSC22D4, TTF2, EFHD1, GABRA4, NFKB2, TXN, FBXO3, PPP1R12B, TYW1, UBXN1, AIDA, AP1AR, MLNR, CBX5, TCF7L2, CSNK2B, DDX55, KRT35, AMOTL1, VPS13B, CENPS, AURKC, KAZN, CNPY4,
IRF2BPL, CCSER1, KCNJ16, UBTD2, GLB1L2, NAPB, PYGM, ZNF239, CSRNP2, SEMA3E, CCT3, SLC35A2, HOXA9, FAM24B, RLIG1, TC2N, SLC39A6, MALT1, RPL12, KRTAP3-1, CTU1, PHYKPL, SPINK1, ATF6B, PPP2R5A,
ELF1, IGHV3-35, COQ3, CENPU, CELF6, KLF14, ENO3, UBE2A, RPL10, NUBP2, ZRANB3, HOMER2, FAF2, EMP1, HPS4, CYP1A1, EGLN2, DCLRE1B, ERP27, NICN1, SLC22A10, LARS1, CHD3, C18orf54, ZCCHC9,
NCKAP5, IL1R2, TRIP4, AP4E1, DYNLRB2, ARL6, AZIN1, GXYLT1, CHD7, AK7, ARG1, SLC9A4, EIF4A3, CALM2, PABPC4, NUP93, ME2, NUP160, ALG1, TCF20, RPS8, KRT85, ANKRD49, CCR10, CSDE1,
LYPD5, DCLRE1A, PCDHGC4, PIGZ, DKK2, MESP1, RPS16, COMMD1, RPRM, MAP3K6, IL7, PPP1R12C, HSD17B12, LEO1, RNF149, RCOR2, ALDH3B1, CPED1, ARSF, SMAP1, CHRM5, MED24, MARF1, PLEKHG7, BCLAF3,
TOGARAM1, NOAZFP, MAT1A, CHODL, LIN9, TNFRSF25, NONO, BRIP1, MAD1L1, SLC4A11, E2F5, METTL13, FAM3C, SNU13, TATDN3, AAK1, TJP3, BLCAP, SART3, MREG, ATR, UXS1, RSBN1L, KIF9, DNAJC28,
POLR3C, AKTIP, NIN, GMEB1, AGPAT1, RPIA, TEX26, MINDY4B, PPP4R3A, DCDC2, SH3BGRL3, MRPS14, PLA2G4B, TTYH2, ITGA11, MTF2, GPATCH8, THSD4, ADH1C, CCDC15, IMMP1L, FEZ2, SEMA3D, SIX2, ADPRHL1,
SETBP1, DCAF15, CCNB1IP1, GCLM, POLD4, TRMT5, DR1, ATXN2, MED12, AFG1L, SNX12, TUBB, RNF26, ERP29, SMAD7
